microRNA set: tRNA threonylcarbamoyladenosine modification (GO:0002949)
Species: Mus musculus
Database: miEAA, GO Annotations indirect mature

microRNAs (42):
- mmu-miR-294-3p
- mmu-miR-1971
- mmu-miR-3961
- mmu-miR-5127
- mmu-miR-9-5p
- mmu-miR-202-5p
- mmu-miR-3085-3p
- mmu-miR-384-3p
- mmu-miR-590-5p
- mmu-miR-329-3p
- mmu-miR-669f-3p
- mmu-miR-674-5p
- mmu-miR-292a-5p
- mmu-miR-295-3p
- mmu-miR-129-2-3p
- mmu-miR-3087-3p
- mmu-miR-302b-3p
- mmu-miR-129-1-3p
- mmu-miR-466i-3p
- mmu-miR-290a-5p
- mmu-miR-3473c
- mmu-miR-302d-3p
- mmu-miR-291a-3p
- mmu-miR-150-5p
- mmu-miR-151-5p
- mmu-miR-3064-5p
- mmu-miR-5125
- mmu-miR-466f-3p
- mmu-miR-362-3p
- mmu-miR-30e-5p
- mmu-miR-3110-5p
- mmu-miR-181a-5p
- mmu-miR-467f
- mmu-miR-302a-3p
- mmu-miR-1981-5p
- mmu-miR-105
- mmu-miR-126a-5p
- mmu-miR-21a-5p
- mmu-miR-505-5p
- mmu-miR-3470b
- mmu-miR-3473d
- mmu-miR-344f-3p
